Gene list: Signal recognition particle receptor complex
Species: Homo sapiens
Database: Enrichr library Jensen COMPARTMENTS
Set type: proteins located in a subcellular compartment
Resource: http://compartments.jensenlab.org/

Genes (164):
RIBC2, SPR, AKT1, CRK, MAPK8, ERBB3, SLC25A17, A1BG, NGF, ARHGAP9, FGFR2, EFNA1, RAPGEF1, DOK2, IGF1R, MAP2K7, SRPX, NTRK1, NEDD9, FGF4, TPRN, FGFR4, MET, TYK2, KLF2,
LRP8, BCAR1, HPR, TRA2B, PHEX, CLSTN1, SPRY4, RET, STAT3, RSPH3, FRS3, EBNA1BP2, CNTFR, PSMB4, CROCC, MAPK3, SHC3, GTPBP4, NGEF, STK25, SHC2, CUTA, PTPN6, GAB2, LCP2,
STAP1, HSA-MIR-330-5P, EGFR, IGF1, APPL1, IRS1, IRS2, RPN1, BDNF, STAT5A, RASA4, CCZ1B, PEX10, CSK, STAT5B, BCAR3, GAB3, PI3, STAP2, PEX3, PTS, ARHGAP32, FRS2, SLX1A, ETV4,
HPS4, SCARA3, SOS1, PTK2B, SH2D4A, ERBB2, SNIP1, MAPK1, HGF, GRAP, NPHP3, HRAS, NR0B2, PTPN11, VAV1, PEX14, IPMK, EPHA4, FYN, EFS, EPS15L1, CALCR, HEATR3, BMX, FGF2,
HPGDS, FGF20, NTRK2, SNPH, SHC1, PTPN1, PLEKHA1, CCZ1, JPX, SRSF9, EGF, IGF2, SIRPA, CBL, FGFR1, ABL1, VLDLR, RELN, BTK, IL4, HSA-MIR-145-5P, PXN, JAK2, LCK, COLEC12,
DOK5, PLEK, PEX12, KHDRBS1, CRKL, SRP54, ZNF384, MAPK7, TRAPPC3, PEX13, SEC61A1, PLCG1, CD2AP, PTK2, TMED10, GDNF, HOXC4, DOK4, PTPN12, SRPRA, PEX7, GRB2, PEX19, NCK1, SRC,
IRS4, PEX5, GRAP2, INPP5D, CRLF1, FGF18, DOK1, LAT, INS, DOK3, SLX1B, GAB1, MAPKAPK5, LYN
